Organism: Homo sapiens
Source: Harmonizome dataset PFOCR Pathway Figure Associations 2024
Set type: pathway
Association: protein-pathway associations extracted from figures in published literature
Measurement: association by literature curation

Genes (9):
- BAD (BCL2 associated agonist of cell death)
- MTOR (mechanistic target of rapamycin kinase)
- EIF4E (eukaryotic translation initiation factor 4E)
- TSC1 (TSC complex subunit 1)
- PTEN (phosphatase and tensin homolog)
- GRB2 (growth factor receptor bound protein 2)
- MDM2 (MDM2 proto-oncogene)
- TSC2 (TSC complex subunit 2)
- EGFR (epidermal growth factor receptor)

Gene set: PMC10758458__F1
Advances in the role of microRNAs associated with the PI3K/AKT signaling pathway in lung cancer (Pathway Figure Optical Character Recognition, )
Study: PMC10758458
Link: https://pfocr.wikipathways.org/figures/PMC10758458__F1.html
